Organism: Homo sapiens
Source: DoRothEA, low-confidence levels D and E
Confidence scale: A (highest, curated) to E (lowest, predicted from motifs or co-expression)

Confidence E, positive mode of regulation (410):
ABCG1, ABHD8, ABL2, ABLIM1, ACSS3, ACTL8, ADAM7, ADTRP, AGBL2, AGXT, AHCTF1, AIFM2, AKAP13, AKNA, AKR1C4, ALKBH8, AMFR, ANGPTL2, ANKLE2, ANKRD1, ANP32D, AOAH, APLN, ARGLU1, ARHGAP6,
ARHGDIA, ARHGEF28, ARL5B, ARMC8, ASAH2B, ASIC5, ATF7IP, ATP2B4, BNC2, BORCS7, BRIP1, C10orf53, C11orf86, C1orf185, C21orf58, C2orf66, C3orf80, C9orf153, CALB1, CAMSAP1, CBX5, CCDC14, CCDC146, CCDC3, CCDC30,
CCL11, CCL19, CCL24, CD247, CD3E, CD86, CDH26, CDHR3, CDKN2C, CDON, CELF5, CEP128, CEP350, CERS6, CFAP141, CFAP44, CLCA4, CLK3, CMTR1, CNIH4, CNTN4, CNTNAP5, COMP, COXFA4, CPEB4,
CPM, CREB3L4, CRTAM, CRYZ, CSF2, CSNK1G3, CT45A2, CT45A6, CTSA, CYB5R4, CYP2R1, DDO, DDX11, DMBT1, DMD, DMWD, DNAH5, DNAH6, DNAJA1, DOCK5, DOK6, DPEP2, DRD2, DTNB, DYRK1A,
EDAR, ELF2, EMB, ERCC3, ERICH1, ERVV-1, EWSR1, EXTL2, FAM161B, FEZF2, FGB, FGF5, FGF7, FKBP6, FMO1, FMR1, FRMD1, FRMD3, FXN, FXYD3, GABRA1, GAPT, GC, GK2, GKAP1,
GLYATL1, GMPPA, GNAS, GNG2, GNG4, GOLGA6A, GOLGA6B, GOLGA6C, GOLGA6D, GOLGA6L10, GOLGA6L4, GOLGA6L9, GOLGA8A, GOLGA8B, GOLGA8H, GOLGA8J, GOLGA8M, GOLGA8N, GOLGA8O, GOLGA8R, GORAB, GOSR1, GP2, GPR18, GRIK5,
GRM8, GTF2H4, H4C2, H4C4, HBE1, HEATR3, HEXIM1, HFM1, HHLA2, HMGN3, HNF4A, HNRNPH1, HOXA10, HOXA3, HOXA4, HOXA6, HOXB2, HOXB4, HOXB5, HOXB6, HOXB7, HOXB9, HOXD11, HP, HS3ST3A1,
HS3ST6, HSPA8, IFIT3, IL1RN, INHBA, INSM1, INTS13, INTS7, IQCF3, IRX2-DT, ISL1, ITGA2, ITGBL1, KCNU1, KDM5D, KIAA0513, KIF26B, KIR2DS4, KIR2DS5, KIR3DL1, KIR3DL2, KMT5B, L3MBTL1, LCK, LCP1,
LIPI, LIPK, LIPN, LPAR3, LPIN3, LRR1, LRRC18, LRRC61, LRRIQ1, LTBP1, LYG2, LYPD6, LYZL4, MAGEB2, MAK, MAMDC2, MAP3K4, MAPK10, MBNL2, MCTS1, MECOM, MED23, MED31, MED7, MEIS2,
MGP, MICAL3, MICOS10, MICOS10-NBL1, MPPED2, MRPS11, MTCH2, MTMR10, MYH9, N4BP2L1, NAA20, NADK2, NADSYN1, NAT1, NCAM1, NDRG1, NELL2, NF1, NFATC2, NISCH, NOTCH3, NR1H4, NR5A1, NRBP1, ODAM,
OGDHL, OPTN, OR10V1, OR1L4, OR2AT4, OR51B5, OR51L1, OR52B4, OR52N4, OR5AN1, OR8K5, OR8U1, ORC3, OSBP, OSCAR, P2RY13, PALLD, PCDHGA2, PCNX1, PDE11A, PDE4D, PDE7A, PELI1, PGK1, PHIP,
PHKG1, PIH1D1, PKDREJ, PKHD1, PKN3, PLEKHS1, PLXNB1, POM121, POM121C, POMZP3, PPFIBP2, PPP1R12A, PPP2R1A, PREX2, PRL, PRP4K, PRR16, PRR20C, PRR20E, PRR9, PRTG, PTCH1, PTH, PTPRA, PUS10,
QTMAN, RAB11FIP3, RADIL, RANGRF, RBM33, RCAN3, RCN1, RFPL1, RGS6, RHOJ, RIMS1, RNASEL, RNF10, RNF128, RNF43, RPE65, RPF2, RPL15, SAMD13, SATB2, SCAI, SCN11A, SCN3B, SERPINA11, SERPINB6,
SERPINB7, SERPINI2, SERTAD4, SHCBP1, SHOC1, SLC25A25, SLC30A7, SLC6A2, SLCO1B3, SLCO1B7, SMARCAD1, SNRNP35, SNTG1, SOCS4, SORBS2, SP100, SPATA31G1, SPG11, SPPL3, SPTSSA, SRP68, SRPX, STRA6, STX2, SUCLA2,
SVOPL, SYNE2, SYNPO, TAF7L, TAOK3, TBC1D1, TBC1D2B, TBL1X, TCEAL1, TCEANC2, TCF24, TEP1, TES, THG1L, TIE1, TINAG, TMEM132B, TMEM214, TNIK, TOGARAM2, TPST2, TRAPPC14, TRAPPC9, TRERF1, TRIM21,
TRIM34, TRMU, TRPC5OS, TSPAN8, TTC17, TTLL4, TUBAL3, UGT2B7, UNC13C, UNC79, UPK1B, USP32, USP38, UTP23, VCX3A, VIM, VN1R2, VWA3B, WDR5B, WFDC10B, WWP1, YME1L1, ZFPM2, ZNF202, ZNF215,
ZNF266, ZNF280B, ZNF385B, ZNF532, ZNF630, ZNF707, ZNF788P, ZNG1A, ZNG1E, ZNG1F

Transcription factor: HOXB8 (homeobox B8)
